# Peutz Jeghers syndrome

Organism: Homo sapiens
Source: Enrichr library Rare Diseases AutoRIF Gene Lists
Set type: genes associated with a disease
Resource: https://amp.pharm.mssm.edu/geneshot/

Genes (109):
ABO ADM APC ATM BMPR1A BRAF BRCA1 BRCA2 BRIP1 C6 CAPS CCND1 CD24 CD99 CDC37 CDH1 CDKN1A CDKN1B CDKN2A CEACAM5 CHEK2 CREB1 CRTC1 CRTC2 CTNNB1
CYP19A1 CYP1A1 DICER1 EGFR ELL EPCAM ESD FAP FH FHIT FOXO3 FRY GAA GAN GNAS GSC GSK3B HCCS HIF1A IFITM1 ITCH KIT KRAS KY LAT
MAL MARCO MARK2 MEN1 MIB1 MKI67 MLH1 MPG MSC MSH2 MSH6 MTOR MUC2 MUC5AC MUC6 MUTYH MYC MYH11 NF1 NODAL NRAS NUAK1 PAK1 PALB2 PALM
PCNA PMS1 PMS2 POLD1 POLE POMC PRKAR1A PRSS1 PTEN PTER PTGS2 PTPRH PTS RAD51C RAD51D REN RET RHEB SBNO2 SCT SMAD2 SMAD4 SMARCA4 SRI STAT3
STK11 STK11IP TGFB1 TJP1 TP53 TSC1 TSC2 VHL VIP
